Organism: Homo sapiens
Source: miEAA, GO Annotations indirect mature

microRNAs (26):
hsa-miR-124-3p, hsa-miR-126-3p, hsa-miR-135a-5p, hsa-miR-144-5p, hsa-miR-145-5p, hsa-miR-1468-3p, hsa-miR-146a-5p, hsa-miR-148a-3p, hsa-miR-148b-3p, hsa-miR-300, hsa-miR-335-5p, hsa-miR-340-5p, hsa-miR-3688-3p, hsa-miR-4662a-5p, hsa-miR-4753-5p, hsa-miR-506-3p, hsa-miR-5093, hsa-miR-548aj-5p, hsa-miR-548aw, hsa-miR-548f-5p, hsa-miR-548g-5p, hsa-miR-548x-5p, hsa-miR-584-3p, hsa-miR-584-5p, hsa-miR-6507-5p,
hsa-miR-6768-3p

microRNA set: regulation of synaptic vesicle endocytosis (GO:1900242)
